Organism: Homo sapiens
Source: DisGeNET, all sources
Class: Neoplastic Process

Score below 0.1, mostly text-mined (45):
- TP53 (tumor protein p53)
- BCL2 (BCL2 apoptosis regulator)
- ABL1 (ABL proto-oncogene 1, non-receptor tyrosine kinase)
- AKT1 (AKT serine/threonine kinase 1)
- FAS (Fas cell surface death receptor)
- ATM (ATM serine/threonine kinase)
- BCR (BCR activator of RhoGEF and GTPase)
- BMI1 (BMI1 proto-oncogene, polycomb ring finger)
- ATN1 (atrophin 1)
- EGR1 (early growth response 1)
- GATA3 (GATA binding protein 3)
- HDAC1 (histone deacetylase 1)
- IL2RG (interleukin 2 receptor subunit gamma)
- MGMT (O-6-methylguanine-DNA methyltransferase)
- MMP9 (matrix metallopeptidase 9)
- MMP10 (matrix metallopeptidase 10)
- MRC1 (mannose receptor C-type 1)
- MSH2 (mutS homolog 2)
- NOTCH1 (notch receptor 1)
- PIK3CA (phosphatidylinositol-4,5-bisphosphate 3-kinase catalytic subunit alpha)
- PIK3CB (phosphatidylinositol-4,5-bisphosphate 3-kinase catalytic subunit beta)
- PIK3CD (phosphatidylinositol-4,5-bisphosphate 3-kinase catalytic subunit delta)
- PIK3CG (phosphatidylinositol-4,5-bisphosphate 3-kinase catalytic subunit gamma)
- PIK3R1 (phosphoinositide-3-kinase regulatory subunit 1)
- PIK3R2 (phosphoinositide-3-kinase regulatory subunit 2)
- PMS2 (PMS1 homolog 2, mismatch repair system component)
- PTEN (phosphatase and tensin homolog)
- RAF1 (Raf-1 proto-oncogene, serine/threonine kinase)
- RPL22 (ribosomal protein L22)
- SKP2 (S-phase kinase associated protein 2)
- SLC6A6 (solute carrier family 6 member 6)
- TXN (thioredoxin)
- ARHGEF7 (Rho guanine nucleotide exchange factor 7)
- CBFA2T2 (CBFA2/RUNX1 partner transcriptional co-repressor 2)
- NOG (noggin)
- MALT1 (MALT1 paracaspase)
- ZHX2 (zinc fingers and homeoboxes 2)
- PPP1R13B (protein phosphatase 1 regulatory subunit 13B)
- SIRT1 (sirtuin 1)
- CD274 (CD274 molecule)
- SETD4 (SET domain containing 4)
- PPP1R12C (protein phosphatase 1 regulatory subunit 12C)
- DOT1L (DOT1 like histone lysine methyltransferase)
- MIR143 (microRNA 143)
- MIR200C (microRNA 200c)

Disease: Thymic Lymphoma
UMLS: C1336745
